microRNA set: positive regulation of T-helper 1 cell differentiation
Species: Homo sapiens
Database: miEAA, miRPathDB GO Biological process mature

microRNAs (1):
hsa-miR-9-5p
